regulation of skeletal muscle tissue growth
Macaca mulatta, Gene Ontology annotations

Any process that modulates the frequency, rate or extent of skeletal muscle growth.

Identifier: GO:0048631
Parent terms: is a regulation of developmental growth
Regulates: regulates skeletal muscle tissue growth
Child terms with annotated genes: negative regulation of skeletal muscle tissue growth (1); positive regulation of skeletal muscle tissue growth (3)
Aspect: biological process
Evidence codes: IEA electronic annotation

Genes annotated directly (1):
- DLL1 (delta like canonical Notch ligand 1): involved in, IEA

Further genes annotated to more specific terms (3):
ACTN3, IGF2, MSTN
